# IFN-alpha

Organism: Homo sapiens
Source: Institute of Bioinformatics, Enrichment Map gene sets

Genes (29):
- CRK (CRK proto-oncogene, adaptor protein)
- IFNAR2 (interferon alpha and beta receptor subunit 2)
- RPS6 (ribosomal protein S6)
- RPS6KA5 (ribosomal protein S6 kinase A5)
- RPS6KB1 (ribosomal protein S6 kinase B1)
- NFKBIA (NFKB inhibitor alpha)
- JAK1 (Janus kinase 1)
- CRKL (CRK like proto-oncogene, adaptor protein)
- STAT4 (signal transducer and activator of transcription 4)
- STAT1 (signal transducer and activator of transcription 1)
- EIF4B (eukaryotic translation initiation factor 4B)
- STAT3 (signal transducer and activator of transcription 3)
- ERBB3 (erb-b2 receptor tyrosine kinase 3)
- ARHGAP30 (Rho GTPase activating protein 30)
- MAP2K3 (mitogen-activated protein kinase kinase 3)
- IRS1 (insulin receptor substrate 1)
- TYK2 (tyrosine kinase 2)
- FOXO1 (forkhead box O1)
- CBL (Cbl proto-oncogene)
- VAV1 (vav guanine nucleotide exchange factor 1)
- MAP2K4 (mitogen-activated protein kinase kinase 4)
- MAP2K6 (mitogen-activated protein kinase kinase 6)
- EIF4EBP1 (eukaryotic translation initiation factor 4E binding protein 1)
- ZAP70 (zeta chain of T cell receptor associated protein kinase 70)
- STAT5B (signal transducer and activator of transcription 5B)
- PRKCQ (protein kinase C theta)
- MTOR (mechanistic target of rapamycin kinase)
- STAT2 (signal transducer and activator of transcription 2)
- IFNAR1 (interferon alpha and beta receptor subunit 1)
